Organism: Rattus norvegicus
Source: Reactome, Enrichment Map gene sets
Note: members projected from human orthologs

Genes (15):
Igf1, Sec11c, Gcg, Sec11a, Ins1, Lep, Spcs1, Ghrl, Mboat4, Pcsk1, Gh1, Pla2g7, Spcs3, Spcs2, Bche

Pathway: Synthesis, secretion, and deacylation of Ghrelin
Identifier: R-RNO-422085.1
